Organism: Homo sapiens
Source: Probes & Drugs

Targets (20):
- ABL1 (ABL proto-oncogene 1, non-receptor tyrosine kinase): biochemical pActivity 6.25
- AURKB (aurora kinase B): biochemical pActivity 4.59
- BRAF (B-Raf proto-oncogene, serine/threonine kinase): biochemical pActivity 9.42; cellular pActivity 9.42
- CDK1 (cyclin dependent kinase 1): biochemical pActivity 4.55
- CDK2 (cyclin dependent kinase 2): biochemical pActivity 4.58
- CHEK1 (checkpoint kinase 1): biochemical pActivity 4.73
- CSNK1G1 (casein kinase 1 gamma 1): biochemical pActivity 5.02
- FYN (FYN proto-oncogene, Src family tyrosine kinase): biochemical pActivity 5.71
- HCK (HCK proto-oncogene, Src family tyrosine kinase): biochemical pActivity 5.91
- LYN (LYN proto-oncogene, Src family tyrosine kinase): biochemical pActivity 5.75
- MAP4K2 (mitogen-activated protein kinase kinase kinase kinase 2): biochemical pActivity 5.39
- MAPK14 (mitogen-activated protein kinase 14): biochemical pActivity 7.16
- MAPKAPK2 (MAPK activated protein kinase 2): biochemical pActivity 4.77
- MET (MET proto-oncogene, receptor tyrosine kinase): biochemical pActivity 5.51
- PDGFRA (platelet derived growth factor receptor alpha): biochemical pActivity 5.18
- PRKCA (protein kinase C alpha): biochemical pActivity 5.61
- PRKCB (protein kinase C beta): biochemical pActivity 6.92
- ROCK1 (Rho associated coiled-coil containing protein kinase 1): biochemical pActivity 4.75
- RPS6KA1 (ribosomal protein S6 kinase A1): biochemical pActivity 5.01
- SRC (SRC proto-oncogene, non-receptor tyrosine kinase): biochemical pActivity 6.17

Compound: PD083763
